GO term: negative regulation of retinoic acid biosynthetic process
Species: Macaca mulatta
Database: Gene Ontology annotations
Description: Any process that stops, prevents or reduces the frequency, rate or extent of retinoic acid biosynthetic process.
Identifier: GO:1900053
Synonyms: down regulation of retinoic acid anabolic process; down-regulation of retinoic acid anabolic process; downregulation of retinoic acid anabolic process; inhibition of retinoic acid anabolic process; negative regulation of retinoic acid anabolic process
Parent terms: is a negative regulation of hormone metabolic process; is a negative regulation of isoprenoid metabolic process; is a negative regulation of vitamin metabolic process; is a negative regulation of lipid biosynthetic process; is a regulation of retinoic acid biosynthetic process
Regulates: negatively regulates retinoic acid biosynthetic process
Aspect: biological process
Evidence codes: IEA electronic annotation; ISS sequence or structural similarity

Genes annotated directly (3):
- AKR1C1 (aldo-keto reductase family 1, member C1 (dihydrodiol dehydrogenase 1; 20-alpha (3-alpha)-hydroxysteroid dehydrogenase)): involved in, ISS
- LOC711440 (aldo-keto reductase family 1 member C3): involved in, IEA
- PRMT3 (protein arginine methyltransferase 3): involved in, IEA
